microRNA set: FAM43A
Species: Homo sapiens
Database: miEAA, NPInter mature

microRNAs (21):
- hsa-miR-182-3p
- hsa-miR-196a-3p
- hsa-miR-205-3p
- hsa-miR-219a-1-3p
- hsa-miR-296-3p
- hsa-miR-30a-3p
- hsa-miR-30b-3p
- hsa-miR-30c-1-3p
- hsa-miR-30d-3p
- hsa-miR-30e-3p
- hsa-miR-3127-5p
- hsa-miR-3133
- hsa-miR-3160-3p
- hsa-miR-3185
- hsa-miR-371a-3p
- hsa-miR-4303
- hsa-miR-4458
- hsa-miR-4500
- hsa-miR-548b-3p
- hsa-miR-627-5p
- hsa-miR-98-5p
